Organism: Arabidopsis thaliana
Source: Gene Ontology annotations
Aspect: cellular component
Evidence codes: ISS sequence or structural similarity

Genes annotated directly (1):
- SOS3 (Calcium-binding EF-hand family protein): part of, ISS PMID:9632394

GO term: calcineurin complex
A heterodimeric calcium ion and calmodulin dependent protein phosphatase composed of catalytic and regulatory subunits; the regulatory subunit is very similar in sequence to calmodulin.
Identifier: GO:0005955
Synonyms: protein phosphatase type 2B complex
Parent terms: is a protein serine/threonine phosphatase complex; is a intracellular protein-containing complex
